Organism: Homo sapiens
Source: GeneSigDB
Tissue: Lung
Study organism: Human
Platform: miRNA Array
Source paper: PMID 20068076, SuppTable101

Genes (24):
- MIR93 (microRNA 93)
- MIR107 (microRNA 107)
- MIR557 (microRNA 557)
- MIR25 (microRNA 25)
- MIR130A (microRNA 130a)
- MIR134 (microRNA 134)
- MIRLET7G (microRNA let-7g)
- MIR502 (microRNA 502)
- MIR29B1 (microRNA 29b-1)
- MIRLET7E (microRNA let-7e)
- MIR302C (microRNA 302c)
- MIR26B (microRNA 26b)
- MIR564 (microRNA 564)
- MIR103A1 (microRNA 103a-1)
- MIR574 (microRNA 574)
- MIRLET7D (microRNA let-7d)
- MIR513A1 (microRNA 513a-1)
- MIR373 (microRNA 373)
- MIR503 (microRNA 503)
- MIR491 (microRNA 491)
- MIR638 (microRNA 638)
- MIR663A (microRNA 663a)
- MIR191 (microRNA 191)
- MIRLET7A1 (microRNA let-7a-1)

Signature: Lung_Landi10_25genes
SuppTable 10: MicroRNAs associated with mortality risk for squamous cell carcinoma
